Organism: Homo sapiens
Source: ChEA3 tissue library, pancreas
Content: genes co-expressed with the factor in samples of this tissue

Co-expressed genes (300):
DOCK11, RAB27B, NRROS, OSR1, NR2F1, LIX1L, THSD1, ME2, HTR6, OGFRL1, MAK16, TDGP1, HSD17B1P1, ALG1L13P, LMNTD1, HOXB8, GAS1, DDR2, CTD-2516K3.3, RCAN1, TAF5, RP11-864G5.1, RP11-819M15.2, SFRP1, RP11-641D5.1,
PDE10A, FAM86GP, RTL3, RECQL, RP11-761N21.2, NKX2-5, YBX1, SEMA3A, RAP2B, RTTN, RP11-203P23.2, HAUS6, RGS4, TCF7, CLEC2B, RP11-603B24.1, GINS4, CCNHP1, SLC6A12, XPO7, ZNF280A, STK17A, SLC5A3, S1PR5, RPL7P30,
SLC39A10, ICAM5, APOLD1, CUBN, RPL17P22, SERBP1, GPSM2, UBXN7, SNTB2, RGMB, RPL36A, F2R, ANK1, PRPS2, SHC3, ADARB1, TAF4B, GABRD, PDHX, DNER, RP11-77K12.1, LRRC8D, CBY2, ADD2, APOBEC3C,
DNAJC2, PKD1L1, PSPC1P1, ANKRD50, UBE2E3, EN1, HK2P1, YES1, H2AP, COL6A4P1, ARL4C, DPYD, CCDC15, NOC3L, RPL39, CEP170, CAPZA1, THRAP3, NT5C1A, LOC102723475, TERF2, UHRF2, IL27RA, GNE, YBX3,
AC021021.1, MRPL30, CCDC117, SP7, SNRPEP4, SGK1, CCT7P2, RP11-329A14.1, INTS13, EREG, PSIP1, DENND5B, DNM1L, WDR3, NFU1P2, RP4-609E1.2, MTCYBP21, BRINP3, MBTPS2, ABCA10, ANKRD34B, RSPO4, JADE3, RP11-550F7.1, NBPF7P,
TTLL11, RPL26, HNRNPA1P10, AC009487.6, RP11-331H2.4, RP11-178C3.8, EPHA4, ORC5, DCAF8L2, TRIP12, IGKV1OR2-108, SERPINB9, ZFP1, SEMA3D, DCAF6, HSPB1P1, CBX3P2, TTYH2, CCDC77, RP11-78H18.2, HTR7P1, NUF2, SRGN, ADTRP, AC079776.4,
GID4, RP11-570P14.1, TFAP2A, DDX50P2, IPO8, AC073063.10, ANKIB1, RP11-466H18.1, SYNCRIP, RP11-575G13.2, RPIA, C1QL4, RP11-177C12.1, FBXO11, DUXAP8, FAM8A6P, MRPL50P1, ALDH7A1, SPRY4, DESI2, VTA1P1, DDX50, ZMYM1, AC012512.1, ZNF217,
GABPA, DENND10P1, AC104843.3, RP11-1223D19.2, KIF20B, FOXD2, HSPA4, UGT1A12P, PPP2R5C, GPAT3, HOXB9, RUMY3, IGF2BP3, LTN1, RP4-595K12.2, SLC45A1, APOBEC3H, HSDL2, MTND5P1, AC018641.7, ZFP90, LPXN, WDR26, RP11-681N23.1, SEH1L,
TP63, AP1S1, RP11-96J15.1, GEMIN5, CDC20P1, RRP1B, GAPVD1, VIM, HMMR, YBX1P1, GBE1, EPHX4, CKS1BP3, FSD1, ATP5PBP2, CCDC68, NUDT21, STRN, GOLGA8H, CTD-2554C21.1, ANP32E, RP2, SPTLC1P1, NDC1, SEPTIN10P1,
RP11-251G23.2, WARS1, CADM2, SLC38A2, DLX1, OPA1, NUP155, OSBPL8, USP10, AC009302.2, KHDRBS1, SERPINB8, APOBEC3F, RHOT1, DHX33, LIPA, RP11-216L13.17, RP11-137J7.3, IPO11, C10orf62, TANGO6, TXLNG, RP11-618P17.4, TENT2, AC008753.3,
RP11-598P20.3, ISL2, RP11-321A17.3, NKRF, SET, RP11-3J10.7, PUS7, HENMT1, DENND1A, PDAP1, USP32, RP11-130L8.3, DDX10, SPRY2, SLC25A6P5, NDUFV3, CCDC166, CHEK2, RASSF8, RPL24P7, TPTE2P6, SH3TC2, SNRPGP2, MTREX, LRRC40,
METAP2, TASOR2, FAAHP1, RPL23AP24, AB019441.29, RP3-497J21.1, GTF2H3, RPS7P4, ARMC10P1, TRIM55, RASL10B, SRPK1, PGAP1, SCML2P2, ATF7IP, CUL4B, ERMP1, ZKSCAN5, ERCC6, ODF2, PRDM12, RPS24, HNRNPCP1, MBLAC2, STYX

Transcription factor: EBF3 (EBF transcription factor 3)
